# Galactosidases alpha (GLA)

Organism: Homo sapiens
Source: HGNC gene groups

Members (2):
- GLA (galactosidase alpha)
- NAGA (alpha-N-acetylgalactosaminidase)

Identifier: HGNC group 1655
Parent terms: subgroup of Glycoside hydrolase family
